DNA topoisomerase II (TOP2)
Therapeutic Target Database, successful target

Gene: TOP2A; TOP2B
Synonyms: TOP2; DNA topoisomerase 2
Class: ATP-hydrolyzing DNA topoisomerase
Function: Cut both strands of the DNA helix simultaneously in order to manage DNA tangles and supercoils.

Drugs by highest clinical status
Approved: Teniposide (modulator); Aclarubicin (inhibitor); Idarubicin (modulator); Lomefloxacin (inhibitor); Ciprofloxacin+dexamethasone (binder); Pefloxacin (inhibitor); Fleroxacin (inhibitor); Rosoxacin (inhibitor); Valrubicin (inhibitor); Nalidixic Acid (inhibitor); Cinoxacin (inhibitor); Dhaq diacetate (inhibitor); Lucanthone (inhibitor); Etoposide (modulator); Epirubicin (modulator); Podofilox (modulator); Amsacrine (inhibitor); Novobiocin (inhibitor); Mitoxantrone (modulator); Enoxacin (inhibitor); Quinolones (inhibitor); Doxorubicin (modulator); Dexrazoxane (modulator)
Phase 3: SNS-595 (modulator); Tirapazamine (modulator); Aldoxorubicin; Pixantrone (modulator); GSK2140944 (inhibitor)
Phase 2/3: MTC-DOX (modulator)
Phase 2: Sabarubicin (modulator); Berubicin (modulator); Salvicine (modulator); GPX-150D (modulator); Elsamitrucin (modulator); PYRAZOLOACRIDINE (modulator); CAP-7.1 (modulator); Doxorubicin-eluting beads (modulator); XR-5000 (modulator); 13-DEOXYADRIAMYCIN HYDROCHLORIDE (modulator)
Phase 1/2: L-377202 (modulator); F-14512 (modulator)
Phase 1: NK-314 (modulator); TAS-103 (modulator); BMY-43748 (modulator); XR-5944 (modulator); GRC-6211 (inhibitor); Daniquidone (modulator); Tafluposide (modulator); Iboctadekin + Doxil (inhibitor); AjvW2 (inhibitor); MLN-576 (modulator)
Discontinued in Phase 2: Merbarone (modulator); Mitonafide (modulator); NC-190 (modulator); Amifloxacin (inhibitor); LOSOXANTRONE (modulator); KW-2170 (modulator); GL-331 (modulator); BW-773U82 (modulator); ELINAFIDE MESILATE (inhibitor); SUPER-LEU-DOX (modulator)
Discontinued in Phase 1: Banoxantrone (modulator); Teloxantrone (modulator); TOP-53 (modulator)
Preclinical: Nemorubicin (modulator)
Terminated: ER-37328 (inhibitor); Garenoxacin (inhibitor); A-74932 (modulator); BE-22179 (modulator); Doxorubicin-CEA conjugate (modulator); A-62176 (inhibitor); Datelliptium chloride (modulator)
Investigative: Ellipticine (inhibitor); 2-(2-Hydroxyethyl)anthra[1,9-cd]pyrazol-6(2H)-one (inhibitor); 4,4'-(4-phenylpyridine-2,6-diyl)diphenol (inhibitor); Howiinol A (GHM-10) (inhibitor); 2-(2-Aminoethyl)anthra[1,9-cd]pyrazol-6(2H)-one (inhibitor); Olean-12-en-3beta,15alpha-diol (inhibitor); 3-(2,6-diphenylpyridin-4-yl)phenol (inhibitor); 4-(furan-3-yl)-2,6-di(thiophen-2-yl)pyridine (inhibitor); Ametantrone (intercalator); 4'-Demethyl-epipodophyllotoxin (inhibitor); ICRF-154 (inhibitor); 1,3,7-trihydroxyacridone (inhibitor); 3-(6-(furan-2-yl)-4-phenylpyridin-2-yl)-phenol (inhibitor); 3-(2-phenyl-6-(thiophen-2-yl)pyridin-4-yl)-phenol (inhibitor); Clorobiocin (inhibitor); 1-Methoxy-3-(oxiran-2-ylmethoxy)-9H-xanthen-9-one (inhibitor); DEMETHYLZEYLASTERONE (inhibitor); 4'-Demethyl-4beta-amino-4-desoxypodophyllotoxin (inhibitor); Makaluvamine N (inhibitor); 7-chloro-1,3-dihydroxyacridone (inhibitor); LUPEOL (inhibitor); 3-(2-phenyl-6-(thiophen-3-yl)pyridin-4-yl)-phenol (inhibitor); 3-(4-phenyl-6-(thiophen-2-yl)pyridin-2-yl)-phenol (inhibitor); 3-(4-phenyl-6-(thiophen-3-yl)pyridin-2-yl)-phenol (inhibitor); doxorubicin-peptide-PEG conjugate (modulator); doxorubicin-LL2 conjugate (modulator); 3,3'-(4-phenylpyridine-2,6-diyl)diphenol (inhibitor); Pumiliotoxin 251D (inhibitor); TOPOSTATIN (inhibitor); AMP-PNP (inhibitor)
